Cell type: Neutrophil, Lung, Renal adenocarcinoma
Species: Mus musculus
Database: CellMarker 2.0
Cell Ontology: CL:0000775
Papers: Tumor vessel co-option probed by single-cell analysis. Cell reports 2021 (PMID 34133923)
Tissue: Lung
Condition: Renal adenocarcinoma

Marker genes (3):
- Mmp9 (matrix metallopeptidase 9): experiment (PMID 34133923)
- S100a8 (S100 calcium binding protein A8 (calgranulin A)): experiment (PMID 34133923)
- S100a9 (S100 calcium binding protein A9 (calgranulin B)): experiment (PMID 34133923)
